Organism: Mus musculus
Source: miEAA, miRBase Seed family mature

microRNAs (1):
- mmu-miR-3072-3p

microRNA set: GCCCCCU
